Structure: myocardium layer
Species: Mus musculus
Database: Alliance of Genome Resources curated wild-type expression
Identifier: EMAPA:37475
Parent terms: part of cardiac muscle tissue
Child terms with annotated genes: trabecular myocardium (31); compact myocardium (24)
Aspect: anatomical structure

Genes expressed here (16):
- Cav3 (caveolin 3): (TS23, RNA in situ) PMID:10835421
- Ccnd2 (cyclin D2): (TS19, immunohistochemistry) PMID:19401331
- Cdh2 (cadherin 2): (TS22, immunohistochemistry) PMID:27986432
- Ctnnb1 (catenin beta 1): (TS22, immunohistochemistry) PMID:27986432
- Eng (endoglin): (TS23, immunohistochemistry) PMID:33373688; (TS21, immunohistochemistry) PMID:33373688
- Mcm3 (minichromosome maintenance complex component 3): (TS17, immunohistochemistry) PMID:31601942
- Mcm4 (minichromosome maintenance complex component 4): (TS17, immunohistochemistry) PMID:31601942
- Mki67 (antigen identified by monoclonal antibody Ki 67): (TS28, immunohistochemistry) PMID:29453456; (TS27, immunohistochemistry) PMID:29453456
- Myl7 (myosin, light polypeptide 7, regulatory): (TS17, immunohistochemistry) PMID:29444209; (TS19, immunohistochemistry) PMID:29444209
- Pde11a (phosphodiesterase 11A): (TS28, immunohistochemistry) PMID:33127481
- Pdgfa (platelet derived growth factor, alpha): (TS22, knock-in reporter) PMID:25166724
- Pkm (pyruvate kinase, muscle): (TS28, immunohistochemistry) PMID:36322626
- S100a4 (S100 calcium binding protein A4): (TS18, immunohistochemistry) PMID:27721024; (TS28, immunohistochemistry) PMID:27721024; 1 more
- Tbx1 (T-box 1): (TS21, knock-in reporter) PMID:26708418; (TS20, knock-in reporter) PMID:26708418; 1 more
- Tnnt2 (troponin T2, cardiac): (TS22, immunohistochemistry) PMID:27986432
- Vcan (versican): (TS21, RNA in situ) PMID:9734475

Further genes annotated to more specific terms (37):
- Actn2 (actinin alpha 2)
- Bmp10 (bone morphogenetic protein 10)
- Cybb (cytochrome b-245, beta polypeptide)
- Ddc (dopa decarboxylase)
- Des (desmin)
- Dmpk (dystrophia myotonica-protein kinase)
- Ednra (endothelin receptor type A)
- Fgf9 (fibroblast growth factor 9)
- Fn1 (fibronectin 1)
- Foxc1 (forkhead box C1)
- Gja1 (gap junction protein, alpha 1)
- Gja5 (gap junction protein, alpha 5)
- Gjc1 (gap junction protein, gamma 1)
- Hexim1 (hexamethylene bis-acetamide inducible 1)
- Hey2 (hairy/enhancer-of-split related with YRPW motif 2)
- Hopx (HOP homeobox)
- Kcnk3 (potassium channel, subfamily K, member 3)
- Kdr (kinase insert domain protein receptor)
- Kmt5b (lysine methyltransferase 5B)
- Meis1 (Meis homeobox 1)
- Meox2 (mesenchyme homeobox 2)
- Mest (mesoderm specific transcript)
- Mycn (Mycn proto-oncogene, bHLH transcription factor)
- Naca (nascent polypeptide-associated complex alpha polypeptide)
- Nox4 (NADPH oxidase 4)
- Nppa (natriuretic peptide type A)
- Ntn1 (netrin 1)
- Pcna (proliferating cell nuclear antigen)
- Rnf4 (ring finger protein 4)
- Scn5a (sodium channel, voltage-gated, type V, alpha)
- Sema3a (sema domain, immunoglobulin domain (Ig), short basic domain, secreted, (semaphorin) 3A)
- Sema6d (sema domain, transmembrane domain (TM), and cytoplasmic domain, (semaphorin) 6D)
- Shroom3 (shroom family member 3)
- Slc10a7 (solute carrier family 10 (sodium/bile acid cotransporter family), member 7)
- Tbx20 (T-box 20)
- Tnni3 (troponin I, cardiac 3)
- Tpm1 (tropomyosin 1, alpha)
